Organism: Mus musculus
Source: CellMarker 2.0
Tissue: Liver
Condition: Hepatocellular Carcinoma

Marker genes (1):
- Cd44 (CD44 antigen): experiment (PMID 30014520)

Cell type: Cancer progenitor cell, Liver, Hepatocellular Carcinoma
Papers: A Transforming Growth Factor-β and H19 Signaling Axis in Tumor-Initiating Hepatocytes That Regulates Hepatic Carcinogenesis. Hepatology (Baltimore, Md.) 2019 (PMID 30014520)
